# DR1 (down-regulator of transcription 1)

Organism: Homo sapiens
Source: ChEA3 tissue library, skin
Content: genes co-expressed with the factor in samples of this tissue

Co-expressed genes (300):
PGBD4, ALG14, FAM76A, ANKS4B, PCDHB1, TBR1, RSRC1, CD3G, RHD, C16orf54, GDPGP1, PPIL6, MIR9-1HG, LLNLF-187D8.1, NIFKP4, TRIM72, CDKL1, MMACHC, ABC7-42418200C9.1, ZNF66, OPRK1, CNR2, ZNF333, MS4A10, SERAC1,
SUZ12P1, SYT12, ZNF70, CNDP1, PDE11A, BROX, SYCP3, LRRC37A, KCNMB1, GPALPP1, ZNF268, FAM110D, GPR35, MS4A2, CSF2RA, ZNF527, MTHFD2P1, MYO3B, SULT1A1, STK31, GPATCH2, SLC25A48, RP11-451G4.2, KLLN, CELF5,
GPLD1, GCM1, AFMID, RPS3AP46, SFI1, CELF4, SCUBE1, RP5-994D16.11, SLC26A4, PCNX2, CCNC, DAW1, PPIAL4G, HMGN1P14, GBP1P1, RPGRIP1, CACNA1D, RP11-154D6.2, EFR3B, XKR4, ZNG1E, MIA2, PIGX, RPS2P45, RP4-569D19.5,
SRGAP2B, ADRB1, DPP6, GRIA4, CCNDBP1, BCL10, MIMS1, MOGAT3, RP1-34L19.1, AMER3, SCRG1, CACNA1A, KB-1980E6.2, ZNF200, SHOX, RNASEH2B, BCDIN3D, ZNF414, RP11-354K4.1, LGI1, AC091493.1, SLC29A4, NUGGC, LRRC4C, EMX2,
CFAP157, H2BC26, C10orf67, FBXO48, PPM1N, LYPD4, LMO3, ADNP, HTATSF1P1, PEAK3, RP11-628J14.1, ZNF284, CTD-2062F14.2, ZNF546, FMR1, TPH1, RIPPLY3, CHST5, AICDA, CCNB3P1, PCSK6, LIN52, CRB1, GPR83, CNKSR2,
HIF3A, AC008686.1, UBTFL11, ZNF397, HNRNPA1P54, RAD51C, ZNF320, ARHGAP44, PTGIR, RP11-93O17.2, DLX6, TFAP4, FOXB1, RP11-820K3.2, DCLRE1C, DCUN1D3, RP11-113I24.1, ZSWIM1, EFCAB11, MARVELD2, AC083899.1, ZBTB20, INTS6, RSKR, SIAE,
BTBD7P1, RP11-503N18.5, ZNF578, MIGA1, HNF1B, ZNF652, ZNF688, GPR85, HES7, PLCE1, PHC3, HAUS5, ASGR1, ZNF26, MARVELD3, C9orf78, LILRA5, PAK3, ZNF891, RP11-484L7.1, PDGFA, PCDH17, RP11-944L7.6, U2AF1L4, SLC3A1,
ZNF285, LRRC74B, CTC1, SYT14, KCNJ3, SLC60A2P1, TRIM41, LANCL3, RP5-837O21.8, USF1, ZNF483, HLA-N, FBXL17, MTND3P20, SENP2, RP5-928E24.4, MRPS18BP1, RP11-1057N3.2, LL22NC03-84E4.11, LLNLF-191E4.2, LA16C-4G1.4, RHOXF2B, RP11-429G17.2, RP11-380I20.2, RP4-562D20.2,
PPP1CB, RP11-1118M6.2, IGKV3-34, RP11-192I24.1, LL22NC03-84E4.8, RP11-651H2.1, WI2-2221J1.1, UBDP1, LA16C-60G3.5, CYP3A54P, MTND5P22, TRAPPC2P8, AC098784.1, IGHV8-51-1, RP1-207H1.2, RP11-341A22.1, RP11-536C10.22, IGHVIII-25-1, AC007967.2, AC137527.2, GNG5P1, TSPY23P, CH17-223I5.10, NENFP3, RP11-317O24.3,
TRDJ1, RP11-586K12.7, RP11-139F9.1, ELOCP12, ELOCP6, XXBAC-B33L19.10, IGHVII-65-1, IGHVIII-67-3, RP11-598G2.1, RP11-144A16.5, TRAPPC2P10, GU182353.5, STXBP4, KRT18P53, RP11-373F14.2, SLC25A1P2, RBMY1KP, CRYGGP, RP11-5C23.4, IGLV3-31, ELOCP10, ELOCP34, RP11-284H12.1, REXO1L9P, RP11-726G23.8,
IGHD3OR15-3A, IGHD3OR15-3B, AC006445.1, RP11-475F14.1, CT476828.1, CT476828.10, CT476828.12, CT476828.13, CT476828.14, CT476828.16, CT476828.17, CT476828.18, CT476828.19, CT476828.2, CT476828.23, CT476828.24, CT476828.25, CT476828.3, CT476828.4, CT476828.6, CT476828.9, RPS28P1, RP11-586K12.5, RP11-5K16.3, RP4-655C5.7,
LL22NC03-102D1.16, DNAJC19P2, AC008641.1, CTD-3216D2.4, GU182338.2, RP11-529J17.5, AC126407.1, GU182352.6, AC137675.1, RP1-81D8.6, TRIM60P10Y, USP9YP12, RP11-468N14.8, CTD-2057D4.2, RP11-1437A8.2, RP11-395E19.5, RP11-27G13.5, AC005042.1, AC006499.9, AC008622.1, AC009121.1, AC011380.1, AC012363.1, AC016734.1, AC018902.1
